Organism: Homo sapiens
Source: Harmonizome dataset GeneRIF Biological Term Annotations
Set type: biological term
Association: gene-biological term associations from literature-supported statements describing functions of genes
Measurement: association by literature curation

Genes (1552):
R3HCC1, HTT, NOD2, SCNN1B, TPGS1, PLCZ1, UBR2, PRSS35, CNTF, MYD88, CXCL10, AURKA, DIP2C, ARAP3, CREB1, MTA1, SLC6A8, AREG, BCL2L11, LHFPL1, ANXA1, GLUD1, MIR511, BCKDK, THBD,
NOD1, SHOX, SERPINE1, ALX3, CADM1, BMP2, GHRHR, MMP12, C3, THBS2, NIPSNAP1, COL12A1, NUDT19, PICALM, DMP1, CSNK2A1, MRLN, NENF, TRMT1L, NR4A2, TERT, CEBPZ, FLCN, HFE, EPB41L3,
ITM2B, MIR380, ACOT13, PRPF31, STAT1, FNDC5, PLAU, TMEM79, TOR2A, VTA1, APC, AP1S1, REEP2, NFE2L1, IL20, PKIB, AMIGO2, SLC25A29, LRRK2, GPR50, LEPR, RARRES2, HTR3A, AKT1, DUSP1,
FUT9, SCARB2, WT1, PCNT, TSC2, RELB, RNASE4, DKC1, VPS54, APOBEC3B, HEY2, FBN1, CYP2A6, IGF2BP2, TTR, NEIL3, PASK, MAFD2, BANP, MICA, KCNC4, LHFPL4, RRM1, SNAI2, DSP,
PDZK1, PROM1, BCL3, GATA6, MSH6, ITGA7, DYNC1I2, DCT, ITGB2, IL17RA, SAA1, IRAK2, TWIST1, DENND2B, SUN1, LAMA5, CIC, SOX12, CX3CL1, THPO, RET, DUSP6, FCGR2B, ADIPOQ, NFASC,
KAT5, CBS, BSN, DNMT1, NOTCH1, DTNBP1, FOXO3, PCP2, IL25, LPL, SIRT1, PGF, SULF2, UBP1, CDH23, GAPDHS, CDK2, DAZL, TXNIP, DEFB103B, PTP4A2, CDK6, CYP4F2, CSF3, MGMT,
AASS, SYNDIG1L, RPGR, ERBB4, HBA1, NOS2, ETV2, RBPJL, CYP26B1, ALK, NPW, TACSTD2, CD9, MAN2A1, RETN, MAPKAPK2, PLK1, HEY1, RARA, PTPRS, INPP5E, SEMA3A, CXCL13, SPAG16, ASCL1,
SFTPC, MAPK7, ARX, POU3F4, RAMP1, MAPT, ABCC2, MAPK3, LEFTY1, CR2, NDEL1, KMT2A, DDB2, SOCS1, RUNX2, RIGI, AVPR2, XRN1, GJB2, NRXN1, MIR17HG, EFHD1, PPM1D, IL36G, TH,
JAM2, RELA, PABPN1, BSG, ST18, SLC2A4, GMNN, CTNNB1, CLIC1, ACKR4, HTR5A, NF2, GATA1, CRLF2, UTP14C, BLCAP, RBL1, G6PD, CDX2, TAS1R3, STRA8, BIN1, HPS4, PKD2, TRMU,
FABP1, GFI1B, HLA-B, PPP2R2A, BRCA2, FOXL2, PDGFRA, CNP, RNF141, HRAS, ISG15, CCL3, NLRP3, OPRM1, ATXN1, CGA, FGF4, ATP6V1E1, SMN1, SPTBN2, DICER1, SCO2, ARRB2, TIMP1, CD44,
XIAP, BANF1, IFNG-AS1, SPAG6, TNKS, IFT88, MAP6D1, CYP1A2, ELN, CLDN23, SPAG8, ECI2, KAT8, TPSAB1, TERF2IP, TACR1, NAT1, NTN1, ATF4, POU5F1, CHGA, ZG16B, KRT14, HRK, STK17B,
ERCC6L, CACNA1D, LIF, CEP63, GNAS, CLDN9, VLDLR, SYCE3, IKZF2, KCNQ1, TRIM69, CDK5R1, AOX2P, YY1, TIGD3, PPARGC1A, ESR1, TNC, GFI1, CARTPT, AHI1, LHX1, CELF1, SOD1, BCL2,
INPP5B, MTVR2, MYH7, RERE, OAS1, EGF, PSAP, MST1R, MYBBP1A, NAGS, PROS1, CDKN1B, COL11A1, CHUK, RPH3A, GMCL1, JAM3, ACD, CYP1A1, KPNA5, SCD5, SP1, BLM, COMT, RBBP8,
AGPAT5, DHX58, ENTPD1, BMP8B, IL1R1, MAPK14, MBP, MS4A2, CCDC22, CCNT1, PIM1, CCNA2, ITGAX, TXNRD3, TCF19, BRAF, ME1, GNAI1, EID1, PHF19, PRSS1, FBXO11, ATMIN, SAMD9, FANCL,
IDH1, RBL2, LIPE, IGFBP5, CERKL, PROC, PRKAG2, NR0B2, GJD2, ODAM, HCRT, PSG1, SCLY, SLC26A2, SLC12A1, NEUROG2, PRKCB, HES3, GPRC5A, GLCE, LIPC, CLEC4E, LNX1, CD24, TF,
TNFRSF12A, IL1B, SCRN1, APOBEC3G, GRM1, SCARB1, PPARD, ACTN1, ELAVL1, SMPDL3A, CSF2, HDGFL3, GLS2, MAST1, GABPB1, NEDD4L, FLNA, IFITM3, C5AR1, PRDM7, CMKLR2-AS, PTGER4, ACOX1, MSI1, BDNF,
STARD10, HLA-DRB5, RAE1, RTTN, TBC1D32, OLFM4, ESRRB, RTN2, MECOM, TEX13A, SLIT3, TBX21, TRIM54, LBP, KISS1R, CETP, SLC9A1, CSF3R, S1PR1, MFN1, HEBP1, MMP23A, LGALS9, MSRB1, CRH,
INSM1, STK11, MIR146A, VDR, AR, IL10, IFT81, NEK6, APOA2, HDAC7, ANXA2, EDN1, GHRL, RNF25, ETV6, IFNG, PLP1, NODAL, TBPL2, CDK5RAP2, LDHA, TRIM33, DSG1, HOXB1, RAPGEF2,
KRT8, PON1, ODF4, ADGRE5, MOG, ZGLP1, JAK1, IGHD, PRDM9, STXBP1, HILPDA, TNFAIP3, SLC5A8, ELP1, PLCG2, PHACTR4, TEAD4, AKR1C1, CLDN1, SLC39A4, GSTP1, PLA2G2A, UVRAG, IGF2R, KIF21A,
CYP3A4, CYP19A1, CDH3, IL15RA, GPX1, SNCAIP, B4GALNT2, ARID4B, MAPKAPK5, ST8SIA5, APCS, FFAR3, SMUG1, ADRB1, SMN2, DYNLL1, IDO1, RB1, PRKAB1, LCORL, PSME1, SHE, SMIM3, CEBPA, VCAN,
MYG1, AADAT, MCM9, RHO, OLIG2, QPCT, TSSK3, NEO1, LAMC1, MYB, IGF2, FOS, RGS4, TIE1, PTCH1, TLR2, SP2, ZEB2, APBB1, KLRK1, CLINT1, SYBU, IL36B, LPIN1, INSL3,
NFKB2, TNFSF13B, SLC26A6, ERBB2, GSK3A, PRIMA1, CD68, IL2, TNFSF14, CD8A, SYNPO, SPRY2, PTX3, RYR2, TYROBP, NSD1, LY86, CRYAA, TBK1, TNFSF10, THRA, SPATA25, LIN28A, GATA2, PAWR,
SELENOF, GLB1, E2F1, MET, SUV39H2, ADH4, TRIB3, YWHAZ, SMAD2, ATXN3, CD300LB, IL6, IFNAR1, NRAS, SLIT2, PKD1, FHIT, EXO1, ADAM17, TERF2, MIR93, GCM1, VANGL1, GPR65, SPARCL1,
RBM39, ACE2, WRN, GNLY, RGN, VASH1, ALDH5A1, RAF1, ARHGDIB, CD1D, CD200R1, NR3C1, CEP152, CD79A, GJD3, OSBPL5, FH, REN, PIAS1, IKBKB, CD3D, FERD3L, FIS1, NDE1, IL6R,
MFGE8, MIR199B, PRKCD, SALL1, ANXA8, VAV1, DSG4, ITGB3, TRIM59, CLEC9A, NPC1, USH2A, BTG2, DKK3, RHOB, PIGP, TRPM2, CD47, CUL5, SLCO1C1, ANG, MXRA8, CMKLR2, ID4, PER2,
FFAR1, ADIG, ING4, GNMT, HAP1, CD200, OCLN, PEG10, SMPD1, PDLIM5, CDKN1A, NHERF2, LGI1, EPGN, MIR10B, GP6, LY9, ECE1, SMAD7, FCER1A, TYSND1, TGFB3, P2RY12, AMPH, PCP4L1,
ABCC10, PTPN11, HTR4, FRMD7, NFIA, PCTP, IL1A, GRHL1, HTR1B, EIF4EBP3, CAPN2, TP53, SOST, FMO4, NFATC1, MT1A, TPM4, ITGA6, EPOR, SCO1, REG3A, ICOS, IL2RG, VCP, VCAM1,
TARDBP, PTGER2, TAS1R2, SOD2, FLT3LG, PTPRD, ERRFI1, PCGF2, OPA1, GNE, ABCG4, MIR433, CALM3, ERCC6, NGFR, TIAM2, TFF3, TUB, TGIF2, HSP90B1, IL13, PLOD2, BIRC5, TPM2, PLCH1,
MGLL, PRKG1, TYR, NR2E3, MAP1A, RRAD, TSHB, CYP2D6, BCHE, LEF1, MLKL, PDCL3, VWA1, UNG, F9, STAT3, HCST, ADAM10, CLSTN3, PINK1, CXCR4, IFIH1, CASP3, SHH, PLA2G7,
ESR2, APEX1, IL6ST, NDN, DCP1A, PCNA, TGFB1, SLC4A8, FOXM1, ARHGAP8, GATA4, FAS, TOPBP1, PIP5K1C, ZP3, NACA, DYRK1A, CCL4, MTM1, JUND, SPRY4, PLPP2, CLEC12A, SOX11, BHLHE23,
TRH, JMJD1C, ST8SIA1, DUX4L1, CCR3, GSN, ADIPOR2, KLF4, PIK3C3, IL22, PRL, NFE2L2, ODF2, MIR16-1, SFTPD, ETS2, LCN2, FGF10, WDR36, CDKN2A, PCSK9, SRGAP2, DLD, NR1H3, CCL2,
MRO, TRPV6, LEFTY2, H1-7, CD3G, STRA13, S100A4, IFIT2, TRAV24, MYOD1, ANKRD2, ARID3A, GJB6, CGNL1, PHF5A, BCL6, HCK, LHFPL5, KATNIP, FIZ1, NUP155, KLK3, DMPK, PML, NF1,
DCX, PDPK1, A4GALT, SCT, CGB5, TIMP3, APOA1, CSPG4, IGFBP7, SCD, DNAJC11, DTNA, GBA1, SYNGR3, DISP1, SERPINF1, REST, IFRD1, OSM, DIDO1, TPTE2, TNFSF13, EPO, MYOC, ADIPOR1,
RIPPLY2, TNFRSF11B, MMP2, CCRL2, XCR1, WIF1, WARS1, HSD17B10, INHBA, RTN3, DLK2, MDM2, ARHGAP20, HNRNPA3, RECQL4, CRB2, MAPK1, MALT1, PAX6, F3, INSIG1, FGF2, UBE2N, MYOCD, CIMAP1A,
MIR21, TRAF3IP3, CXCL12, GKAP1, ETV7, GLP1R, GPR3, FOXA2, TRPC2, FASLG, SYN1, GDF2, NCOA2, RYR1, UMOD, RBP3, ZDBF2, CASP8, RFX1, TFEB, KAZALD1, HCN4, LGR4, ALOX12, FGFR3,
PRTN3, RELN, CFTR, SELP, EZH2, NYX, ADAM8, PLAT, RNF111, AKR1B1, MEP1B, WAS, FCGRT, SOX9, PPARG, TLX2, FCGR2A, ITGA5, KCNJ2, IRS2, ABCB5, PDLIM7, ABL1, CDC25C, PDE2A,
TRPV4, TSHZ1, TAPT1, UTS2, RUNX1, SPATA7, PRNP, CCL18, RNF4, COL17A1, IGF1R, PDGFRB, CCT7, SLIT1, SOX10, RUNX3, NOS3, PTGS1, PLIN1, SPATA18, C1QTNF12, LDHD, NKX2-1, FZR1, SCGB1A1,
TLR4, MECP2, DDC, TSLP, PROX1, VRK1, RNH1, HM13, SLC16A2, FREM1, WHRN, POLR1D, IL15, DDIT3, TET2, NHEJ1, PRF1, UBE2I, RGS6, CD180, DYNC1H1, SOX2, DKK1, TNF, UBE2E3,
PDX1, EGFR, DES, GLRX2, BBC3, THYN1, ADORA2A, KCNJ6, PTN, WTIP, KRT18, PHACTR3, HMGN1, LASP1, FER, BAK1, FOXO1, CXCR5, FNDC4, GJA5, GZMA, CNOT3, DLK1, GJD4, CD14,
APOE, PLIN4, TLR3, ICAM4, RCOR2, CEP290, DOCK8, MIR155, PTGER3, STING1, CNTN2, MNS1, KLHDC3, SFXN4, CCR6, HDAC5, AIRE, IRAK1, KRT19, RNF20, BECN1, KLRG1, CLU, PDGFA, MARCO,
BCL2L2, ANGPTL4, LY96, CRB1, CACNA1A, NGLY1, GZMB, MIR17, IL17A, B2M, NT5C1A, THEMIS, DAB1, CKAP2L, CD244, ATN1, MCM2, NIPAL3, NEWENTRY, BTRC, ABCD3, MIR451A, ID1, TLR5, DPEP3,
MCU, LRP1B, TBC1D15, PRKAR1A, PAX5, EMB, KREMEN1, LAMB1, EDNRB, NR1I3, CCR7, SLC18A2, RALBP1, ALOXE3, BID, PRSS8, PIN4, TBCE, SOX4, RNF128, CD55, MMP9, IQGAP1, JUN, HNF4A,
ME2, BMX, AQP7, CDKN2C, PURA, FGF21, HLA-DRB1, MITF, PTGS2, PCID2, RFX3, EDNRA, HYAL4, CAPN5, MIR148A, MTOR, LBH, KPNA1, ST14, NSDHL, TSC1, DOK1, JKAMP, ABHD1, MYCN,
RXFP1, ERVW-1, TNFRSF10B, FGFR1, NR2E1, MYH9, TINF2, ADRB3, MSGN1, HGF, CDA, KYAT3, BEST2, TRPC6, AASDH, UCP1, VEGFA, NFKB1, APOB, FBXO38, OPA3, GATA3, TIAL1, TEX55, MME,
IQCB1, SLC1A3, CRHR1, PCDH15, PTGER1, DRAM1, TRAPPC6A, NDRG2, ATG16L1, TAS2R1, PDCL2, PSEN1, EPPIN, FGFR2, IL24, GJA10, SERPINB4, PLCD3, KCNMB4, DEFB4A, CAV3, CLCN3, GAREM1, RPL4, TGFBR1,
KIR2DL2, MTBP, VAPB, BCL11A, LMTK1, STAR, FUT4, GLIPR1, HMOX1, RNF6, SEMA4A, IL12B, NOTCH3, STK3, HOXA@, DOK2, THY1, ITGB4, UBE3A, FUS, ADRA2A, NRF1, SSTR1, FABP3, LSP1,
SSBP1, SPHK1, SLC27A4, IDH2, ALOX5, FGF19, PPARA, CRP, CAPN11, LAT, FES, BARD1, RNF40, PRKCA, HIF1A, CD5, CDK5, BRCA1, DMD, CD27, NRG1, NAA10, ULK2, GPR17, TNFRSF13C,
GNRHR, KMT2D, SLC19A1, TEX19, MC1R, IGF1, CAV1, STMN1, HTR2B, GPR37, SLC40A1, S100B, NTRK3, IAPP, PLG, SPMAP2, CACNA1C, WDR17, WNT3A, PENK, PLIN2, NKX3-1, MIR20A, TRIP10, LDLR,
HTRA2, CDON, GHSR, NPTXR, NOS1AP, SKP2, FPR3, LHFPL2, AFP, CTCF, DISC1, SYT10, STAT5A, PIK3CD, PARK7, ROBO3, TLR7, IFNA2, SH2D1A, BACE1, ADORA3, DNM1L, CAPN3, PTGDR, XIST,
LTB4R2, GDF7, NTRK2, CER1, NUP98, AFDN, APP, IL7, FTL, CDH1, CXCL8, L3MBTL3, KCNIP4, DNMT3B, BMP6, CLN6, MSH3, ADCY4, ABCD2, ACP2, CNTRL, SCN1B, AGT, COL4A3, SPG7,
RNF144A, PRKAR2A, LHFPL3, TLR9, CYLD, NPC2, TRPV1, ZNRF4, VEZT, IDUA, KIF13A, RHOC, SPTLC1, SRF, DPCD, ABCG2, KDM4B, PANK2, CPXM1, EPHB4, SCN10A, CDCA8, CAT, PLAUR, AICDA,
TP63, SREBF1, ABCB1, JMJD6, UCN2, ACTB, TSPY1, KCNA5, NR3C2, KCNK9, TGFB2, ANGPT4, SVIL, CTSB, SLC27A2, PPM1G, CHRNE, HOXA9, CEP120, CD79B, CD46, CLASP2, ANO1, FBXO32, CD74,
GJA1, APOA5, DDX3Y, BOLL, BMF, GNL3, FGF1, TMEM185B, OSCAR, SRC, PTH2R, HTR2C, EPDR1, CLRN1, PDCD1, TSPYL2, PLCB1, LPAR5, GIMAP1, MYC, PDGFB, FMR1, SLC7A2, TP73, F2,
PAK1IP1, UBTFL1, GNPTAB, CAMP, CD81, NR1I2, IRAG1, PRELP, SSB, SHISA9, DAOA, ORC4, EGFLAM, MFN2, LTB4R, KLF6, VEGFC, LMNA, CLDN2, PHB1, LGALS12, NANOG, SEBOX, PILRA, NCDN,
FBRS, COL4A4, HBA2, VWF, TTN, MDM4, SCN1A, TIA1, KISS1, GFAP, ADGRA1, ITPR2, CD40, GNB1, HSPD1, SNCA, PVR, FLT3, PAPPA, DBI, CR1, MAGEA1, JAK2, TMEM185A, ACTL7A,
LTF, TXN, VEGFB, GRB14, FMN2, KDR, DDR2, SNRPN, PGR, HTRA1, CCL19, MIR15A, ZFP57, NEUROD6, HMGA2, MIR129-2, KDM8, HCAR3, TSIX, GRN, APOBEC3F, POT1, KITLG, CCT6B, PRTFDC1,
GPBP1, SIAH1, CD34, PLA2G3, ZBED6, TMIE, P2RX7, DAOA-AS1, NPTN, HSPA4, TNNI2, SULF1, IRS1, C5, SCN5A, SLC12A6, LRP6, BMP4, SPNS1, TMEM107, EDAR, ABHD14A, GREB1, DDR1, CFLAR,
TPM1, UBQLN1, PMCH, SELPLG, EDN2, LRG1, PKIG, SIX1, ZBTB7B, SIRT3, LGALS1, FXN, PAX3, ADRB2, IL4, DAXX, PSEN2, GSK3B, ERCC1, AQP3, ARHGEF15, TPM3, FBP1, MYOF, TERC,
HRH4, DPP4, CEBPB, ERVFRD-1, CATSPER1, HNF1A, GH1, GLRA3, IHH, CD36, HBB, TRPA1, CD207, CNOT2, FLII, ADH1B, CLIC4, LAMA1, DIAPH1, ARSA, IRAK4, JPH3, MTFR1, SLC6A4, ANKRD17,
CCL16, NRP1, RNF130, DCTN1, LEP, CCL1, NDUFAF3, CDCA4, HBEGF, TCF7L2, PTEN, SIRPA, TCF23, DLX3, BCR, BMP1, HNF1B, SCNN1G, EOMES, BMP15, EGR2, NEBL, KCNC1, GAB1, SAMHD1,
AGXT, FABP4, NPM1, GJC1, REC8, TNFRSF1A, CPEB2, FAM53B, KLRB1, TAS1R1, KRAS, NAIP, MAVS, KCNA3, LHFPL6, FOXA1, MEP1A, CHRNB2, NR1H4, PTGFR, FAM89B, CTSV, POGLUT2, LILRB4, S100A2,
IL1RN, LCTL, ITGA10, ANKFY1, S100A7, NETO1, GAB2, TFCP2, KEAP1, PLN, CNOT1, MRE11, PRKCE, BMPR2, TRA, MR1, LILRB2, MIR200B, TERF1, COL2A1, RTN4, BEST1, ZSCAN2, PCK1, IFNL1,
ABCB11, MIR150

Gene list: mouse
